PMC6172027-elife-38795-fig2-data2.xlsx-XBP1 Array RNA-Seq-Gene XBP1
Homo sapiens, Enrichr library Rummagene transcription factors

Study: PMC6172027
Set type: gene sets mined from supplementary tables of open-access papers
Resource: https://rummagene.com/

Genes (63):
ALG2, ANG, ARF4, ARFGAP3, ARFGEF3, ARMCX3, ARRDC3, CRELD2, DNAJB9, DNAJC3, EDEM2, EIF2AK3, ENTPD7, ERLEC1, ERO1B, FKBP14, FKBP2, GALK2, GFPT1, GLRX, GMPPA, HERPUD1, HSPA13, HYOU1, KDELR3,
LARP1B, LRRTM2, LYSMD3, MANF, MBNL2, MGAT2, N4BP2, NANS, NUCB2, OSTC, PAIP2B, PDIA4, PDIA5, PGM3, PLPP5, SDF2L1, SEC24D, SEC31A, SEC61A1, SEC61B, SELENOS, SERP1, SLC10A7, SLC1A4, SLC33A1,
SLC50A1, SRP19, SSR1, SSR2, SSR3, SULF1, SYVN1, TMED9, TMEM39A, TSPYL2, UFM1, WIPI1, XBP1
